Organism: Macaca mulatta
Source: Gene Ontology annotations
Aspect: biological process
Evidence codes: IBA biological aspect of ancestor

Genes annotated directly (2):
- RAB27A (RAB27A, member RAS oncogene family): involved in, IBA
- RAB8A (RAB8A, member RAS oncogene family): involved in, IBA

Further genes annotated to more specific terms (10):
A0A1D5QGH4, SNAP47, GRIP2, LRRC7, NSG1, GRIP1, EXOC4, RAB11A, SACM1L, STX3

GO term: neurotransmitter receptor transport to postsynaptic membrane
The directed movement of neurotransmitter receptor to the postsynaptic membrane in transport vesicles.
Identifier: GO:0098969
Parent terms: is a receptor localization to synapse; is a neurotransmitter receptor transport to plasma membrane; is a regulation of postsynaptic membrane neurotransmitter receptor levels; is a protein localization to postsynaptic membrane; is a establishment of protein localization to postsynaptic membrane
Child terms with annotated genes: neurotransmitter receptor transport, endosome to postsynaptic membrane (6); exocytic insertion of neurotransmitter receptor to postsynaptic membrane (4)
